Ataxia
Homo sapiens, Enrichr library GeDiPNet 2023

Set type: genes associated with a disease
Resource: http://gedipnet.bicnirrh.res.in/

Genes (17):
SIL1, WFS1, SYNE1, KIF1C, RNF170, ABHD12, TTPA, SACS, VAMP1, COQ8A, TAPBPL, PEX10, MARS2, SETX, TPP1, SLC2A1, FXN
